Organism: Homo sapiens
Source: Enrichr library Tabula Sapiens
Set type: marker genes of a cell type
Resource: https://tabula-sapiens-portal.ds.czbiohub.org/

Genes (100):
- B2M (beta-2-microglobulin)
- ACTG1 (actin gamma 1)
- EIF1 (eukaryotic translation initiation factor 1)
- S100A4 (S100 calcium binding protein A4)
- RPL7A (ribosomal protein L7a)
- TMSB10 (thymosin beta 10)
- FCGRT (Fc gamma receptor and transporter)
- RPL21 (ribosomal protein L21)
- IL1B (interleukin 1 beta)
- RPS13 (ribosomal protein S13)
- RPS28 (ribosomal protein S28)
- RPL18A (ribosomal protein L18a)
- RPS15 (ribosomal protein S15)
- TPT1 (tumor protein, translationally-controlled 1)
- RPS14 (ribosomal protein S14)
- FOSB (FosB proto-oncogene, AP-1 transcription factor subunit)
- JUN (Jun proto-oncogene, AP-1 transcription factor subunit)
- RPL39 (ribosomal protein L39)
- MT-ATP6 (mitochondrially encoded ATP synthase 6)
- S100A6 (S100 calcium binding protein A6)
- RPS24 (ribosomal protein S24)
- SOD2 (superoxide dismutase 2)
- SELENOP (selenoprotein P)
- RPS18 (ribosomal protein S18)
- OAZ1 (ornithine decarboxylase antizyme 1)
- RPL37 (ribosomal protein L37)
- HSPA1A (heat shock protein family A (Hsp70) member 1A)
- MT-ND4 (mitochondrially encoded NADH dehydrogenase 4)
- RPS6 (ribosomal protein S6)
- HSPH1 (heat shock protein family H (Hsp110) member 1)
- FOS (Fos proto-oncogene, AP-1 transcription factor subunit)
- RPS15A (ribosomal protein S15a)
- MT-ND3 (mitochondrially encoded NADH dehydrogenase 3)
- RPL13A (ribosomal protein L13a)
- NFKBIA (NFKB inhibitor alpha)
- MRC1 (mannose receptor C-type 1)
- RPS8 (ribosomal protein S8)
- RPL11 (ribosomal protein L11)
- S100A9 (S100 calcium binding protein A9)
- RPS27A (ribosomal protein S27a)
- C1QC (complement C1q C chain)
- RPL9 (ribosomal protein L9)
- PDK4 (pyruvate dehydrogenase kinase 4)
- HSP90AB1 (heat shock protein 90 alpha family class B member 1)
- MT-ND1 (mitochondrially encoded NADH dehydrogenase 1)
- CST3 (cystatin C)
- RPS21 (ribosomal protein S21)
- FTL (ferritin light chain)
- LYVE1 (lymphatic vessel endothelial hyaluronan receptor 1)
- MT-CO1 (mitochondrially encoded cytochrome c oxidase I)
- C1QA (complement C1q A chain)
- DNAJB1 (DnaJ heat shock protein family (Hsp40) member B1)
- EEF1A1 (eukaryotic translation elongation factor 1 alpha 1)
- RPS9 (ribosomal protein S9)
- F13A1 (coagulation factor XIII A chain)
- RPS27 (ribosomal protein S27)
- C1QB (complement C1q B chain)
- EGR1 (early growth response 1)
- CTSB (cathepsin B)
- RPS29 (ribosomal protein S29)
- NPC2 (NPC intracellular cholesterol transporter 2)
- IER3 (immediate early response 3)
- RPS19 (ribosomal protein S19)
- RPL3 (ribosomal protein L3)
- MT-ND2 (mitochondrially encoded NADH dehydrogenase 2)
- RPL30 (ribosomal protein L30)
- FTH1 (ferritin heavy chain 1)
- PTMA (prothymosin alpha)
- RPL36 (ribosomal protein L36)
- LYZ (lysozyme)
- CXCL8 (C-X-C motif chemokine ligand 8)
- RPLP1 (ribosomal protein lateral stalk subunit P1)
- CTSD (cathepsin D)
- SRGN (serglycin)
- RPL28 (ribosomal protein L28)
- HSP90AA1 (heat shock protein 90 alpha family class A member 1)
- RPL37A (ribosomal protein L37a)
- RPL34 (ribosomal protein L34)
- MT-CO3 (mitochondrially encoded cytochrome c oxidase III)
- RPLP2 (ribosomal protein lateral stalk subunit P2)
- RPL15 (ribosomal protein L15)
- RNASE1 (ribonuclease A family member 1, pancreatic)
- RPS16 (ribosomal protein S16)
- PLTP (phospholipid transfer protein)
- RPS2 (ribosomal protein S2)
- RPS11 (ribosomal protein S11)
- CD163 (CD163 molecule)
- RPL32 (ribosomal protein L32)
- RPS23 (ribosomal protein S23)
- RPS3A (ribosomal protein S3A)
- RPL29 (ribosomal protein L29)
- VSIG4 (V-set and immunoglobulin domain containing 4)
- VIM (vimentin)
- MT-CO2 (mitochondrially encoded cytochrome c oxidase II)
- TMSB4X (thymosin beta 4 X-linked)
- MT-CYB (mitochondrially encoded cytochrome b)
- FABP4 (fatty acid binding protein 4)
- RPL41 (ribosomal protein L41)
- RPL12 (ribosomal protein L12)
- RPL19 (ribosomal protein L19)

Set: Fat-macrophage
